GO term: melanin metabolic process
Species: Candida dubliniensis CD36
Database: Gene Ontology annotations
Description: The chemical reactions and pathways involving melanins, pigments largely of animal origin. High molecular weight polymers of indole quinone, they are irregular polymeric structures and are divided into three groups: allomelanins in the plant kingdom and eumelanins and phaeomelanins in the animal kingdom.
Identifier: GO:0006582
Synonyms: melanin metabolism
Parent terms: is a phenol-containing compound metabolic process; is a secondary metabolic process; is a pigment metabolic process
Aspect: biological process
Evidence codes: IEA electronic annotation

Genes annotated directly (1):
- TPK1 (cAMP-dependent protein kinase catalytic subunit TPK1): acts upstream of or within, IEA
